HOXC9 (homeobox C9)
Homo sapiens, TFLink, small-scale evidence

Targets (1):
- HOXB8 (homeobox B8): chromatin immunoprecipitation assay, inferred by curator [GTRD, TRRUST]; PMID 18534812, 29087512, 27924024
